GO term: response to antibiotic
Species: Canis lupus familiaris
Database: Gene Ontology annotations
Description: Any process that results in a change in state or activity of a cell or an organism (in terms of movement, secretion, enzyme production, gene expression, etc.) as a result of an antibiotic stimulus. An antibiotic is a chemical substance produced by a microorganism which has the capacity to inhibit the growth of or to kill other microorganisms.
Identifier: GO:0046677
Parent terms: is a response to chemical
Child terms with annotated genes: cellular response to antibiotic (1); response to actinomycin D (1)
Aspect: biological process
Evidence codes: IEA electronic annotation

Genes annotated directly: involved in, IEA (5):
- A0A8I3MTP2
- A0A8I3N2E3
- AOC3 (amine oxidase copper containing 3)
- HPSE (heparanase)
- VPS54 (VPS54 subunit of GARP complex)

Further genes annotated to more specific terms (2):
KAT7, CRIP1
